UDP-N-acetylgalactosamine metabolic process
Rattus norvegicus, Gene Ontology annotations

The chemical reactions and pathways involving UDP-N-acetylgalactosamine, a substance composed of N-acetylgalactosamine, a common structural unit of oligosaccharides, in glycosidic linkage with uridine diphosphate.

Identifier: GO:0019276
Synonyms: UDP-N-acetylgalactosamine metabolism
Parent terms: is a amino sugar metabolic process; is a nucleotide-sugar metabolic process
Aspect: biological process
Evidence codes: IEA electronic annotation; ISO sequence orthology

Genes annotated directly (3):
- B4galnt2 (beta-1,4-N-acetyl-galactosaminyl transferase 2): involved in, ISO
- Csgalnact1 (chondroitin sulfate N-acetylgalactosaminyltransferase 1): involved in, ISO
- Extl2 (exostosin-like glycosyltransferase 2): involved in, IEA; ISO
